Compounds and their targets, DrugCentral
Organism: Human immunodeficiency virus 1

abacavir: Reverse transcriptase (reverse transcriptas; pIC50 6.89; enzyme)
abacavir: Reverse transcriptase/RNaseH (pol; inhibitor; mechanism of action; pEC50 5.28; enzyme)
adenosine phosphate: Pol polyprotein (pol; pKi 9.64; enzyme)
aliskiren: Protease (protease; pKi 7.12; enzyme)
amprenavir: Pol polyprotein (pol; inhibitor; mechanism of action; pKi 10.4; enzyme)
amprenavir: Protease (protease; pKi 10.44; enzyme)
atazanavir: Pol polyprotein (pol; inhibitor; mechanism of action; pKi 9.62; enzyme)
atazanavir: Protease (protease; pIC50 8.4; enzyme)
atazanavir: Reverse transcriptase/RNaseH (pol; pIC50 7.59; enzyme)
benzbromarone: Envelope glycoprotein gp160 (env; pIC50 4.89; viral envelope protein)
bictegravir: Integrase (Q76353; pIC50 8.12; enzyme)
bictegravir: Integrase (Q76353; pIC50 8.12; unclassified)
bictegravir: Integrase (pol; inhibitor; mechanism of action; pIC50 8.125; enzyme)
bithionol: Envelope glycoprotein gp160 (env; pIC50 5.21; viral envelope protein)
cabotegravir: Integrase (Q76353; pIC50 8.52; enzyme)
cabotegravir: Integrase (Q76353; pIC50 8.52; unclassified)
cabotegravir: Integrase (pol; inhibitor; mechanism of action; pIC50 8.52; enzyme)
canagliflozin: Protease (protease; pKi 6.2; enzyme)
cerulenin: Pol polyprotein (pol; pIC50 5.6; enzyme)
ciclosporin: Reverse transcriptase/RNaseH (pol; pIC50 6.34; enzyme)
cyclovalone: Integrase (pol; pIC50 4; enzyme)
cynarine: Integrase (pol; pIC50 5.8; enzyme)
darunavir: Pol polyprotein (pol; inhibitor; mechanism of action; pKi 10.85; enzyme)
darunavir: Protease (protease; pIC50 10.21; enzyme)
delavirdine: Reverse transcriptase (reverse transcriptas; pIC50 5.92; enzyme)
delavirdine: Reverse transcriptase/RNaseH (pol; inhibitor; mechanism of action; pIC50 8.1; enzyme)
didanosine: Reverse transcriptase/RNaseH (pol; inhibitor; mechanism of action; pIC50 5.21; enzyme)
dolutegravir: Integrase (Q76353; pIC50 8.57; enzyme)
dolutegravir: Integrase (pol; inhibitor; mechanism of action; pIC50 8.131; enzyme)
doravirine: Reverse transcriptase (reverse transcriptas; pIC50 7.72; enzyme)
doravirine: Reverse transcriptase (reverse transcriptas; pIC50 7.72; unclassified)
doravirine: Reverse transcriptase/RNaseH (pol; inhibitor; mechanism of action; pEC50 7.921; enzyme)
doxorubicin: Integrase (pol; pIC50 6.05; enzyme)
doxorubicin: Reverse transcriptase (reverse transcriptas; pIC50 4.28; enzyme)
efavirenz: Reverse transcriptase (reverse transcriptas; pIC50 8.89; enzyme)
efavirenz: Reverse transcriptase protein (reverse transcriptase; pKi 8.07; unclassified)
efavirenz: Reverse transcriptase/RNaseH (pol; inhibitor; mechanism of action; pKi 8.52; enzyme)
elvitegravir: Integrase (Q76353; pIC50 8.75; enzyme)
elvitegravir: Integrase (pol; inhibitor; mechanism of action; pIC50 8.14; enzyme)
elvitegravir: Reverse transcriptase (reverse transcriptas; pIC50 4.04; enzyme)
